Gene list: NPY
Species: Homo sapiens
Database: Harmonizome dataset Guide to Pharmacology Protein Ligands of Receptors
Description: neuropeptide Y. This gene encodes a neuropeptide that is widely expressed in the central nervous system and influences many physiological processes, including cortical excitability, stress response, food intake, circadian rhythms, and cardiovascular function. The neuropeptide functions through G protein-coupled receptors to inhibit adenylyl cyclase, activate mitogen-activated protein kinase (MAPK), regulate intracellular calcium levels, and activate potassium channels. A polymorphism in this gene resulting in a change of leucine 7 to proline in the signal peptide is associated with elevated cholesterol levels, higher alcohol consumption, and may be a risk factor for various metabolic and cardiovascular diseases. The protein also exhibits antimicrobial activity against bacteria and fungi. [provided by RefSeq, Oct 2014] (NCBI Entrez Gene Database, 4852)
Link: http://www.guidetopharmacology.org/GRAC/LigandDisplayForward?ligandId=4852
Set type: ligand (protein)
Association: receptor-ligand (protein) associations by expert curation
Measurement: association by literature curation

Genes (5):
- NPY5R (neuropeptide Y receptor Y5)
- PRLHR (prolactin releasing hormone receptor)
- NPY4R (neuropeptide Y receptor Y4)
- NPY2R (neuropeptide Y receptor Y2)
- NPY1R (neuropeptide Y receptor Y1)
